microRNA set: long-chain fatty acid omega-1 hydroxylase activity (GO:0120319)
Species: Mus musculus
Database: miEAA, GO Annotations indirect mature

microRNAs (6):
- mmu-miR-3097-3p
- mmu-miR-3082-5p
- mmu-miR-717
- mmu-miR-3473d
- mmu-miR-674-5p
- mmu-miR-509-5p
